Organism: Danio rerio
Source: FishEnrichr library GO Biological Process 2018
Set type: genes annotated to a Gene Ontology biological process

Genes (29):
aanat1, aanat2, asns, asnsd1, ass1, atp5if1a, atp5if1b, cad, cers1, cers2a, cers2b, cers3a, cers3b, cers4a, cers4b, cers5, cers6, cps1, degs1, degs2, mthfs, pm20d1.2, samd8a, sgms1a, sgms1b,
sgms2a, sgms2b, smpd1, smpd2a

Set: amide biosynthetic process (GO:0043604)
